Set: rna polymerase ii distal enhancer sequence-specific dna binding transcription factor activity
Species: Homo sapiens
Database: Harmonizome dataset GO Molecular Function Annotations
Description: Interacting selectively and non-covalently with a sequence of DNA that is in a distal enhancer region for RNA polymerase II (RNAP II) in order to modulate transcription by RNAP II. (Gene Ontology, GO_0003705)
Link: http://amigo.geneontology.org/amigo/term/GO:0003705
Set type: molecular function
Association: gene-molecular function associations from curated gene annotations
Measurement: association by literature curation

Genes (91):
- HCFC1 (host cell factor C1)
- BACH2 (BACH transcriptional regulator 2)
- MIXL1 (Mix paired-like homeobox)
- SUB1 (SUB1 regulator of transcription)
- FOXF1 (forkhead box F1)
- TBXT (T-box transcription factor T)
- USF1 (upstream transcription factor 1)
- SOX10 (SRY-box transcription factor 10)
- NFE2L1 (NFE2 like bZIP transcription factor 1)
- NFKB1 (nuclear factor kappa B subunit 1)
- ATF1 (activating transcription factor 1)
- SOX7 (SRY-box transcription factor 7)
- MEF2C (myocyte enhancer factor 2C)
- MYF5 (myogenic factor 5)
- HOXB5 (homeobox B5)
- FOXP3 (forkhead box P3)
- AHR (aryl hydrocarbon receptor)
- MITF (melanocyte inducing transcription factor)
- NR1H4 (nuclear receptor subfamily 1 group H member 4)
- ZFHX3 (zinc finger homeobox 3)
- CDX1 (caudal type homeobox 1)
- IRF8 (interferon regulatory factor 8)
- FUBP1 (far upstream element binding protein 1)
- GATA4 (GATA binding protein 4)
- TEAD2 (TEA domain transcription factor 2)
- CUX1 (cut like homeobox 1)
- RFX1 (regulatory factor X1)
- GATA5 (GATA binding protein 5)
- CIRSR (corepressor of RBPJ and splicing regulator)
- NFE2L2 (NFE2 like bZIP transcription factor 2)
- MEOX2 (mesenchyme homeobox 2)
- USF2 (upstream transcription factor 2, c-fos interacting)
- MEF2A (myocyte enhancer factor 2A)
- PTH (parathyroid hormone)
- RFX3 (regulatory factor X3)
- NKX2-1 (NK2 homeobox 1)
- PAX3 (paired box 3)
- OLIG2 (oligodendrocyte transcription factor 2)
- NR5A1 (nuclear receptor subfamily 5 group A member 1)
- CEBPA (CCAAT enhancer binding protein alpha)
- POU4F1 (POU class 4 homeobox 1)
- GTF2IRD1 (GTF2I repeat domain containing 1)
- HNF1B (HNF1 homeobox B)
- ZBTB16 (zinc finger and BTB domain containing 16)
- PKNOX1 (PBX/knotted 1 homeobox 1)
- LEF1 (lymphoid enhancer binding factor 1)
- NKX2-5 (NK2 homeobox 5)
- TLE4 (TLE family member 4, transcriptional corepressor)
- ARNT (aryl hydrocarbon receptor nuclear translocator)
- BHLHE40 (basic helix-loop-helix family member e40)
- CEBPB (CCAAT enhancer binding protein beta)
- SIX3 (SIX homeobox 3)
- GZF1 (GDNF inducible zinc finger protein 1)
- JUN (Jun proto-oncogene, AP-1 transcription factor subunit)
- TARDBP (TAR DNA binding protein)
- REL (REL proto-oncogene, NF-kB subunit)
- BHLHE41 (basic helix-loop-helix family member e41)
- NFIX (nuclear factor I X)
- FOXH1 (forkhead box H1)
- ARID3B (AT-rich interaction domain 3B)
- PROX1 (prospero homeobox 1)
- GATA6 (GATA binding protein 6)
- FOXA2 (forkhead box A2)
- MYF6 (myogenic factor 6)
- MSC (musculin)
- MYOG (myogenin)
- ATF2 (activating transcription factor 2)
- NFATC1 (nuclear factor of activated T cells 1)
- NR5A2 (nuclear receptor subfamily 5 group A member 2)
- TFAP4 (transcription factor AP-4)
- SOX9 (SRY-box transcription factor 9)
- PDX1 (pancreatic and duodenal homeobox 1)
- HIF1A (hypoxia inducible factor 1 subunit alpha)
- PAX4 (paired box 4)
- SRY (sex determining region Y)
- SOX17 (SRY-box transcription factor 17)
- PURA (purine rich element binding protein A)
- SPI1 (Spi-1 proto-oncogene)
- MYOD1 (myogenic differentiation 1)
- FOXC2 (forkhead box C2)
- MEIS1 (Meis homeobox 1)
- SRF (serum response factor)
- SNAI2 (snail family transcriptional repressor 2)
- RELA (RELA proto-oncogene, NF-kB subunit)
- FOXC1 (forkhead box C1)
- HNF4A (hepatocyte nuclear factor 4 alpha)
- BACH1 (BTB domain and CNC homolog 1)
- GLI1 (GLI family zinc finger 1)
- ARX (aristaless related homeobox)
- SIX6 (SIX homeobox 6)
- CREB1 (cAMP responsive element binding protein 1)
